Organism: Homo sapiens
Source: Gene Ontology annotations
Aspect: cellular component
Evidence codes: IDA direct assay; IEA electronic annotation

Genes annotated directly (15):
- CRACR2A (calcium release activated channel regulator 2A): located in, IEA
- CLCN3 (Cl-/H+ antiporter 3): located in, IDA (part of granulocyte) PMID:16522634
- LTF (lactotransferrin): located in, IDA (part of neutrophil) PMID:2981589
- CRISP3 (cysteine rich secretory protein 3): located in, IDA PMID:12223513; IDA PMID:8601434
- SNAP23 (synaptosome associated protein 23): located in, IDA PMID:18588921
- ANXA3 (annexin A3): located in, IDA PMID:7526843
- STX4 (syntaxin 4): located in, IDA PMID:18588921
- ANXA11 (annexin A11): located in, IDA (part of mature neutrophil) PMID:9188810
- OLFM4 (olfactomedin 4): located in, IDA PMID:23922742
- STXBP2 (syntaxin binding protein 2): located in, IDA PMID:18588921
- CAMP (cathelicidin antimicrobial peptide): located in, IDA (part of neutrophil) PMID:12759353; IEA
- ADAM8 (ADAM metallopeptidase domain 8): located in, IDA PMID:17548643
- STXBP3 (syntaxin binding protein 3): located in, IDA PMID:18588921
- RAB44 (RAB44, member RAS oncogene family): located in, IEA
- STX3 (syntaxin 3): located in, IDA PMID:18588921

Further genes annotated to more specific terms (145):
ACAA1, ADAM10, ADGRG3, AGPAT2, ALDH3B1, ANO6, AOC1, AP1M1, ARG1, ARMC8, ATP11A, ATP6V1D, ATP8A1, ATP8B4, B2M, BPI, BST1, C3AR1, CANT1, CD177, CD33, CD36, CD47, CD53, CD59,
CD93, CDC50A, CEACAM1, CEACAM3, CEACAM8, CEP290, CFP, CHI3L1, CHIT1, CHRNB4, CKAP4, CLEC12A, CLEC4D, CLEC5A, CMTM6, CNN2, CTSD, CTSZ, CXCL1, CYBA, CYBB, CYFIP1, DEFA4, DEGS1, DGAT1,
DNAJC5, DNASE1L1, DOCK2, ELANE, ERP44, FCAR, FOLR3, FPR2, FRK, GGH, GHDC, GPR84, GSDMD, HGSNAT, HMOX2, HP, HPSE, HVCN1, ILF2, ITGAL, ITGAM, ITGAV, ITGB2, JUP, KCNAB2,
KPNB1, LAIR1, LAMTOR1, LAMTOR2, LAMTOR3, LCN2, LILRA3, LRG1, LRRC7, LYZ, MCEMP1, MLEC, MMP25, MMP8, MOSPD2, MS4A3, NEU1, NFKB1, NIT2, OLR1, ORM1, ORM2, ORMDL3, OSCAR, P2RX1,
PDXK, PGLYRP1, PGRMC1, PLAU, PLAUR, PLD1, PRG3, PTPN6, PTPRB, PTPRJ, PTX3, QPCT, QSOX1, RAB27A, RAB37, RAP1A, RAP2B, RETN, SCAMP1, SLC15A4, SLC27A2, SLC2A3, SLC2A5, SLC44A2, SLCO4C1,
SLPI, SNAP25, SPTAN1, STK10, STOM, TARM1, TCN1, TIMP2, TMBIM1, TMC6, TMEM63A, TNFRSF1B, TOLLIP, TOM1, TRPM2, TSPAN14, UBR4, VAMP1, VAMP8, VCL

GO term: specific granule
Granule with a membranous, tubular internal structure, found primarily in mature neutrophil cells. Most are released into the extracellular fluid. Specific granules contain lactoferrin, lysozyme, vitamin B12 binding protein and elastase.
Identifier: GO:0042581
Synonyms: secondary granule
Parent terms: is a secretory granule
Child terms with annotated genes: specific granule membrane (91); specific granule lumen (62)
